Organism: Pseudomonas aeruginosa PAO1
Source: Gene Ontology annotations
Aspect: molecular function
Evidence codes: IBA biological aspect of ancestor; IEA electronic annotation

Genes annotated directly (1):
- pcm: enables, IEA; IBA

GO term: protein-L-isoaspartate (D-aspartate) O-methyltransferase activity
Catalysis of the reaction: S-adenosyl-L-methionine + protein L-beta-aspartate = S-adenosyl-L-homocysteine + protein L-beta-aspartate methyl ester.
Identifier: GO:0004719
Parent terms: is a S-adenosylmethionine-dependent methyltransferase activity; is a protein carboxyl O-methyltransferase activity
